Pyloric Stenosis, Hypertrophic
Homo sapiens, Enrichr library PhenGenI Association 2021

Set type: genes mapped to variants associated with a trait
Resource: https://www.ncbi.nlm.nih.gov/gap/phegeni

Genes (10):
- TARID (TCF21 antisense RNA inducing promoter demethylation)
- LINC02877 (long independently transcribed non-coding RNA 2877)
- RPL21P42 (ribosomal protein L21 pseudogene 42)
- APOA1 (apolipoprotein A1)
- SIK3 (SIK family kinase 3)
- SUCNR1 (succinate receptor 1)
- MBNL1 (muscleblind like splicing regulator 1)
- BNIP1 (BCL2 interacting protein 1)
- LINC01312 (long independently transcribed non-coding RNA 1312)
- RPL7AP33 (ribosomal protein L7a pseudogene 33)
